SLC25A13 (Homo sapiens): relations recorded in MSigDB transcription factor motif sets

SLC25A13 has its expression controlled by ESRRA; GATA3; ONECUT1; PCBP1; POU2F1; PPARA; PTF1A; SP1; YY1.